# 1-Phosphatidyl-D-myo-inositol

Organism: Homo sapiens
Source: Harmonizome dataset MW Enzyme Metabolite Associations
Set type: metabolite
Association: protein-metabolite associations from low-throughput or high-throughput metabolomics studies
Measurement: association by data aggregation

Genes (36):
AGPAT3, AGPAT4, CDIPT, DPM2, LCLAT1, MBOAT7, MTM1, PI4K2A, PI4K2B, PI4KA, PI4KB, PIGA, PIGC, PIGH, PIGP, PIK3C2A, PIK3C2B, PIK3C2G, PIK3C3, PIK3R1, PIK3R2, PIKFYVE, PLCB1, PLCB2, PLCB3,
PLCB4, PLCD1, PLCD3, PLCE1, PLCG1, PLCG2, PLCH1, PLCH2, PLCZ1, PTEN, SACM1L

Link: https://www.kegg.jp/entry/C01194
